# ZNF774 (zinc finger protein 774)

Organism: Homo sapiens
Source: ChEA3 tissue library, colon
Content: genes co-expressed with the factor in samples of this tissue

Co-expressed genes (300):
SSTR2, NANOG, CCDC122, ZNF891, CYB5R5, RP5-1000K24.2, CACNA1A, ZSCAN30, PGBD4, HTN1, TRMT9B, CFAP251, FAM228B, ZNF382, TMEM213, CCDC144A, ZNF445, HNRNPA1P54, CLN5, MCF2L2, INTU, KLRD1, RP11-169L17.3, SAG, FAM227A,
CYP4F8, USP8, ADAM32, KIF6, ZBTB8B, TCF23, PLEKHA5, CFAP69, LDHAL6CP, RP11-58E21.1, ZNF26, CCDC30, ZNF562, KIAA2012, SEC14L6, ZNF383, PCDHA4, EFCAB12, YWHAQP5, SLC7A14, MYLK3, EFCAB6, RP11-307A17.2, FGF13, OLA1P3,
KCNB1, SPTLC3, KIR3DX1, TOGARAM2, TCTN1, SLC35E3, AP002962.1, KYNU, SFXN2, MTRFR, CFAP74, GTF2IP7, ZFP42, SHISA9, FBXO15, SLC1A6, ZC3H11D, TMEM78, TMEM192, SPATA6L, MGAT4C, CFAP92, ZNF527, GALR1, CYP46A1,
PKD1L2, C2orf92, OPRM1, MAGI2, FAM241A, PLEKHD1, TTC7B, MTO1, FTO, SLC19A4P, AP006285.1, AP006285.2, ZNF675, ERVW-1, SRD5A1, ZNF493, ZNF480, FAM221A, WTIP, CCDC125, CFAP107, CCL16, LCLAT1, SLC36A2, ACBD7,
TCAF2, ZKSCAN3, ATXN3, FAM47E, CSMD3, ZYG11A, SCAND2P, DRC8, CYP1A2, ASPA, RPS6KA5, KCNV1, UNC80, WHAMMP3, RHD, ZFP14, FRK, OR7D2, SCD5, PPP5D1P, POTEC, SCRG1, CRPPA, WDPCP, FAM186A,
CCDC144BP, ARHGAP28, CACNG8, HTN3, L2HGDH, SLFN12L, NXNL2, TRAPPC3L, ADGRD2, IQCF3, SLITRK5, PLA2G2C, EPPIN, AKR1B15, ZNF726, AP4S1, NPFFR1, CTD-2554C21.2, RP11-74M13.4, PLEKHA1, DMC1, NPAP1, POU5F2, PARP15, ST8SIA5,
PGBD2, MORN3, ASB3, MLANA, TSPAN10, ZNF826P, PDE6A, TNR, CCDC169, HYDIN, FAM153CP, TMC2, NOS2P3, PNLIPRP1, C8orf34, ORC4, EYS, TMPRSS11B, ANKRD20A19P, CTCFL, ZNF667, FAM221B, TPH2, RP11-484L7.2, ZNF670-ZNF695,
GLB1L3, RP11-111M22.2, CFAP221, RP11-586D19.1, MYCBPAP, FRRS1L, GPR137C, CTB-167G5.6, ADAMTS16, ZNF471, C2orf81, CCDC38, ZNF37BP, PDE4DIP, SZT2, MIPOL1, TERB1, TRIM73, PAAF1, HINFP, FBXW12, OPA3, AC008072.1, ZNF426, TIGD1,
NWD1, ZNF850, ZNF780A, CACNB4, CATSPER2, VWA5B1, TEX9, PDE11A, TTC34, ZNF506, DYNAP, RPAP2, ZNF99, WDR31, CYSLTR1, ZDHHC15, TNFRSF9, ASB18, RIPPLY3, TPTE2P2, OR11A1, SRGAP1, AP003068.18, AACS, UNC13C,
ZNF793, RILPL1, RGSL1, KCNA7, KLF8, ZNF716, GLIPR1L2, GRM1, SLC4A8, ZNF419, XKR5, NTRK3, KCNG4, TMEM116, PXMP4, BEND2, CATSPERG, C2CD3, ZNF713, AL023806.1, ZNF225, CEACAM22P, PRDM14, ZNF333, CA6,
ATP5F1AP10, RPS4XP5, NEGR1, SLC16A10, RP11-624J6.2, TP63, RP11-386I23.1, ZNF554, DENND2C, SLC36A3, XRCC2, CEP43, TEX35, HTRA4, CIMIP5, CRX, A2ML1, CNDP1, PPIAL4G, ZNF765, CASP14, ZNF8, HELB, RBM22P2, SLC24A2,
CHST12, ZNF37A, LYRM7, ZNF385C, RP11-77H9.1, PLA2G4D, P2RX5-TAX1BP3, STK33, ZNF101, PINLYP, GRM6, ADCY2, ZNF788P, ZNF791, PCDH15, CFLAR, CA5B, BSND, FBXO48, PUS7L, SULT1C5P, NFX1, SCART1, RAD51D, DRAXIN
